# cannabinoid signaling pathway (GO:0038171)

Organism: Homo sapiens
Source: miEAA, GO Annotations indirect mature

microRNAs (1):
hsa-miR-494-3p
